PMC2699904__F7
Homo sapiens, Harmonizome dataset PFOCR Pathway Figure Associations 2023

Inter-relationships of genes associated with apoptosis differentially expressed in the lacrimal glands of C57BL/6.NOD-Aec1Aec2 mice (Pathway Figure Optical Character Recognition, )

Study: PMC2699904
Link: https://pfocr.wikipathways.org/figures/PMC2699904__F7.html
Set type: pathway

Genes (17):
CLU XBP1 TAF1 CASP8 MCL1 MYCN BCL2L2 ESR1 JUN BCL2A1 SET FASN BCL2 MALT1 BIRC3 MARK1 BIRC2
